# CCUGCUG

Organism: Mus musculus
Source: miEAA, miRBase Seed family mature

microRNAs (1):
- mmu-miR-370-3p
